HDAC1-associated protein complex
Homo sapiens, Harmonizome dataset CORUM Protein Complexes

Link: http://mips.helmholtz-muenchen.de/genre/proj/corum/complexdetails.html?id=646
Set type: protein complex
Association: protein-protein complex associations from curated complexes
Measurement: association by literature curation

Genes (9):
CHD3, HDAC1, KDM1A, MBD2, MBD3, MTA2, RBBP4, RBBP7, RCOR1
